Coxsackievirus A18 2A protein
Homo sapiens, Enrichr library Virus-Host PPI P-HIPSTer 2020

Set type: human proteins that interact, or are predicted to interact, with a virus or viral protein
Resource: http://phipster.org/

Genes (18):
CD8A GRB2 YWHAZ YWHAH YWHAB BAG3 SUMO2 NPM1 STAT3 LILRB1 SRC HSPA5 SFN STAT1 YWHAG BRCA1 YWHAQ YWHAE
